CUGGGAA
Mus musculus, miEAA, miRBase Seed family mature

microRNAs (2):
- mmu-miR-7684-5p
- mmu-miR-204-3p
